fructose 2,6-bisphosphate metabolic process
Rattus norvegicus, Gene Ontology annotations

The chemical reactions and pathways involving fructose 2,6-bisphosphate. The D enantiomer is an important regulator of the glycolytic and gluconeogenic pathways. It inhibits fructose 1,6-bisphosphatase and activates phosphofructokinase.

Identifier: GO:0006003
Synonyms: fructose 2,6-bisphosphate metabolism
Parent terms: is a organophosphate metabolic process; is a carbohydrate derivative metabolic process
Aspect: biological process
Evidence codes: IBA biological aspect of ancestor; IDA direct assay; IEA electronic annotation; ISO sequence orthology; ISS sequence or structural similarity; NAS non-traceable author statement; TAS traceable author statement

Genes annotated directly (6):
- Tigar (TP53 induced glycolysis regulatory phosphatase): acts upstream of or within, ISO
- Pfkfb1 (6-phosphofructo-2-kinase/fructose-2,6-biphosphatase 1): involved in, TAS PMID:2549541; IEA; ISS; IBA; 1 more
- Pfkfb2 (6-phosphofructo-2-kinase/fructose-2,6-biphosphatase 2): involved in, NAS PMID:15581487; TAS PMID:1652483; IEA; IBA; 1 more
- Pfkfb3 (6-phosphofructo-2-kinase/fructose-2,6-biphosphatase 3): involved in, IDA PMID:17553851; IEA; IBA; ISO
- Pfkfb4 (6-phosphofructo-2-kinase/fructose-2,6-biphosphatase 4): involved in, IEA; IBA; ISS
- Gck (glucokinase): involved in, IDA PMID:17553851

Complexes and other annotated entities (2):
- 6-phosphofructo-2-kinase/fructose-2,6-biphosphatase 2 complex: involved in, NAS PMID:15581487
- 6-phosphofructo-2-kinase/fructose-2,6-biphosphatase 4 complex: involved in, ISS
